Organism: Danio rerio
Source: FishEnrichr library Phenotype GeneRIF Predicted zscore
Set type: genes predicted for the term from their co-expression with genes already linked to it

Genes (74):
ctnna1, spry4, gas6, fgfr1a, kif11, pard6gb, vclb, rhoua, top2a, amotl2a, dock1, slc25a25a, msna, flt4, flt1, ajuba, kdr, ednraa, myh9a, prdm5, myo1cb, creb3l2, ahctf1, plxnb2a.1, gpc4,
wls, tie1, ephb4b, krt8, rbpja, frem1b, egfl7, socs3a, lfng, cav1, flii, itga5, trpv4, pmelb, sulf1, ackr3b, rock2a, lamb1a, adgra2, ehd1b, hes1, tek, myo18ab, cdh1, ltbp3,
dusp6, bmp10, kdrl, ccdc80, cdh5, mmp2, kdm6ba, crip2, sele, akt2, aqp8a.1, sox18, igf2b, hspa12b, il6st, epas1b, tgfb3, hey2, klf6a, yap1, pdgfrb, notch1b, srgap2, cemip2

Set: endocardium formation
